Spinocerebellar ataxia type 17
Homo sapiens, Orphanet rare diseases and associated genes

Spinocerebellar ataxia type 17 (SCA17) is a rare subtype of type I autosomal dominant cerebellar ataxia (ADCA type I). It is characterized by a variable clinical picture which can include dementia, psychiatric disorders, parkinsonism, dystonia, chorea, spasticity, and epilepsy.

Identifier: ORPHA:98759
Parent terms: is a Autosomal dominant cerebellar ataxia type I; is a Huntington disease-like syndrome; is a Miscellaneous movement disorder due to genetic neurodegenerative disease; is a Miscellaneous movement disorder due to neurodegenerative disease

Associated genes (1):
- TBP (TATA-box binding protein): disease-causing germline mutation(s)
